Curated Gene Ontology annotations of one organism
Evidence codes: IDA direct assay; ISS sequence or structural similarity; NAS non-traceable author statement

oxygen transport (biological process, GO:0015671)
- P04253 (Hemocyanin II): involved in, NAS PMID:3525550

phosphorylation (biological process, GO:0016310)
- P51541 (Arginine kinase): involved in, IDA PMID:7819288

ATP binding (molecular function, GO:0005524)
- P51541: enables, IDA PMID:14978299

ATP hydrolysis activity (molecular function, GO:0016887)
- P41341 (Actin-11): enables, ISS
- P41339 (Actin, acrosomal process isoform): enables, ISS
- P41340 (Actin-3): enables, ISS

arginine kinase activity (molecular function, GO:0004054)
- P51541: enables, IDA PMID:7819288

chloride ion binding (molecular function, GO:0031404)
- P04253: enables, IDA PMID:8518732

copper ion binding (molecular function, GO:0005507)
- P04253: enables, IDA PMID:8518732

oxygen carrier activity (molecular function, GO:0005344)
- P04253: enables, NAS PMID:3525550

Organism: Limulus polyphemus
